gap junction assembly
Homo sapiens, Harmonizome dataset GO Biological Process Annotations 2023

Assembly of gap junctions, which are found in most animal tissues, and serve as direct connections between the cytoplasms of adjacent cells. They provide open channels through the plasma membrane, allowing ions and small molecules (less than approximately a thousand daltons) to diffuse freely between neighboring cells, but preventing the passage of proteins and nucleic acids. (Gene Ontology, GO_0016264)

Link: http://amigo.geneontology.org/amigo/term/GO_0016264
Set type: biological process
Association: gene-biological process associations from curated gene annotations
Measurement: association by literature curation

Genes (7):
GJA1 GJA5 GJB1 GJB2 GJB6 GJC1 GJD3
